# embryonic/larval midgut muscle cell

Organism: Drosophila melanogaster
Source: FlyBase phenotype annotations (phenotypic class, or the anatomical structure affected)

Muscle cell of a muscle of the embryonic or larval midgut.

Genes whose perturbation gives this phenotype (4):
- HLH54F (HLH54F): HLH54F<Δ598> PMID:20736287; HLH54F<S1750> PMID:20736287
- bap (bagpipe): bap<208> PMID:8101173
- AMPKalpha (AMP-activated protein kinase alpha subunit): AMPKα<Δ39> PMID:20478298
- tin (tinman): tin<305> PMID:8101173; tin<294> PMID:8101173; tin<45> PMID:8101173; 3 more

Identifier: FBbt:00001051
Synonyms: larva midgut muscle cell
Parent terms: is a larval visceral muscle cell; is a embryonic/larval midgut cell; is a midgut muscle cell
